# Minor Salivary Gland - Mitotic cells (Minor salivary gland) (cell type enriched in tissue)

Organism: Homo sapiens
Source: Human Protein Atlas

Genes (140):
BRCA2, CDCA2, KIF2C, AURKB, ZWINT, NDC80, KIF11, TPX2, E2F2, SKA3, KIF18B, SHCBP1, RUMY2, KIF4A, SPC24, ARHGAP11B, TROAP, TOP2A, RAD51, KNL1, TACC3, CIP2A, CIT, TCP11L2, POLQ,
TTK, ORC6, E2F8, AURKA, CENPI, RACGAP1, FOXM1, HJURP, DIAPH3, MYBL2, DEPDC1, CENPA, GINS1, CHEK1, MCM10, E2F1, FBXO43, RDM1, HASPIN, CDC20, TYMS, GINS4, MELK, PIF1, LAMP3,
KIFC1, MKI67, IQGAP3, KIF18A, PIMREG, CCNB1, EXO1, PSRC1, CKAP2L, UBE2T, ZNF695, SPAG5, ADAMTS14, LMNB1, CDT1, DTL, NCAPG, ESCO2, COG4, NABP1, CDC25C, CDK1, TRIP13, POC1A, PKMYT1,
HMMR, CCNB2, CDCA5, TM4SF19, NUSAP1, CDCA8, KIF14, PCLAF, PLK1, ARHGAP11A, ESPL1, PBK, GRN, CDC45, UBE2C, CENPE, BUB1B, CENPF, ANLN, MTFR2, OIP5, ABHD4, NT5DC4, DEPDC1B, BUB1,
STMN1, RRM2, EME1, CENPM, RUMY4, ORC1, ZNF367, CEP55, H2AC7, E2F7, NEIL3, NEK2, TK1, NUF2, ASF1B, KIF15, KIF20A, FAM111B, CLSPN, UHRF1, GTSE1, CDKN3, KIF23, FANCA, CCNA2,
SGO1, GPRIN1, CDC6, RAD51AP1, BIRC5, NCAPH, RUMY1, CENPK, PRR11, ASPM, DLGAP5, RAD54L, SKA1, ADCY7, PYCARD
